Organism: Homo sapiens
Source: Harmonizome dataset HMDB Metabolites of Enzymes
Set type: metabolite
Association: protein-metabolite associations by manual literature curation
Measurement: association by literature curation

Genes (34):
APOA1, CEL, P4HB, PNPLA4, APOA5, PNPLA3, DGAT2, APOE, PLB1, LIPG, CD36, MGLL, LIPC, MOGAT1, MOGAT2, APOB, PNLIPRP1, MOGAT3, LIPF, LPL, LIPE, PNLIP, APOC3, MTTP, CES1,
CETP, CPT1A, SLC27A1, DGAT1, PNLIPRP2, LIPA, CPT1B, APOA4, CPT2

Set: TG(22:1(13Z)/18:3(6Z,9Z,12Z)/20:5(5Z,8Z,11Z,14Z,17Z))
Link: http://www.hmdb.ca/metabolites/HMDB51693
